Gene list: PIBF1
Species: Homo sapiens
Database: Harmonizome dataset Pathway Commons Protein-Protein Interactions
Description: progesterone immunomodulatory binding factor 1.  (NCBI Entrez Gene Database, 10464)
Link: http://www.ncbi.nlm.nih.gov/gene/10464
Set type: interacting protein
Association: protein-protein associations from low-throughput or high-throughput protein-protein interaction data
Measurement: association by data aggregation

Genes (68):
DSN1, CCDC138, NPR1, OFD1, UTRN, CNTROB, SAV1, UBC, PKP4, NYNRIN, EPS15L1, CEP72, ZWINT, PMF1, BUB1, PATJ, HMMR, SPC24, NDC80, KIFBP, SEC16A, TNRC6B, MAP3K2, HDAC6, GLMN,
LATS2, BICD2, KIFC1, HELZ, SNTB2, SPC25, TUBGCP2, KNL1, RCN1, EIF4ENIF1, HNRNPU, MIA3, PTPN14, PCM1, CEP85, STK3, KIF7, SNTB1, ODF2L, STK4, APP, PHKA2, CALCOCO1, PUM1, BEGAIN,
TNRC6A, NSL1, KIAA0753, NUF2, HTT, CPEB4, IGF2BP2, AMOT, UNK, FUBP3, ALG13, IQGAP3, SNAP29, KIRREL1, SGF29, MIS12, BUB1B, SNAPIN
